# Regulatory T Cell - Placenta

Organism: Homo sapiens
Source: Enrichr library HuBMAP ASCTplusB augmented 2022
Set type: marker genes of a cell type
Resource: https://hubmapconsortium.github.io/ccf-asct-reporter/

Genes (101):
- RNPEPL1 (arginyl aminopeptidase like 1)
- AP5Z1 (adaptor related protein complex 5 subunit zeta 1)
- ZFYVE19 (zinc finger FYVE-type containing 19)
- TECPR1 (tectonin beta-propeller repeat containing 1)
- C19orf25 (chromosome 19 open reading frame 25)
- MGAT1 (alpha-1,3-mannosyl-glycoprotein 2-beta-N-acetylglucosaminyltransferase)
- WDR13 (WD repeat domain 13)
- METRNL (meteorin like, glial cell differentiation regulator)
- HPS1 (HPS1 biogenesis of lysosomal organelles complex 3 subunit 1)
- CLN3 (CLN3 lysosomal/endosomal transmembrane protein, battenin)
- BAIAP3 (BAI1 associated protein 3)
- CATSPERH (catsper channel auxiliary subunit eta)
- MARCHF9 (membrane associated ring-CH-type finger 9)
- UBE2J2 (ubiquitin conjugating enzyme E2 J2)
- TRNAU1AP (tRNA selenocysteine 1 associated protein 1)
- SDR39U1 (short chain dehydrogenase/reductase family 39U member 1)
- RFX1 (regulatory factor X1)
- ARRB1 (arrestin beta 1)
- TNFRSF25 (TNF receptor superfamily member 25)
- ZMIZ2 (zinc finger MIZ-type containing 2)
- MTHFR (methylenetetrahydrofolate reductase)
- MAFG (MAF bZIP transcription factor G)
- INF2 (inverted formin 2)
- KDM4B (lysine demethylase 4B)
- ZNF385A (zinc finger protein 385A)
- BICRA (BRD4 interacting chromatin remodeling complex associated protein)
- ECHDC2 (enoyl-CoA hydratase domain containing 2)
- MKNK2 (MAPK interacting serine/threonine kinase 2)
- HEMK1 (HemK methyltransferase 1, mitochondrial release factors N(5)-glutamine)
- SLC2A8 (solute carrier family 2 member 8)
- JMJD8 (jumonji domain containing 8)
- JMJD7-PLA2G4B (JMJD7-PLA2G4B readthrough)
- PACS2 (phosphofurin acidic cluster sorting protein 2)
- EPN1 (epsin 1)
- STK16 (serine/threonine kinase 16)
- C2CD2L (C2CD2 like)
- ATG4B (autophagy related 4B cysteine peptidase)
- LRRC47 (leucine rich repeat containing 47)
- NR1H3 (nuclear receptor subfamily 1 group H member 3)
- PHYKPL (5-phosphohydroxy-L-lysine phospho-lyase)
- MNT (MAX network transcriptional repressor)
- NEK8 (NIMA related kinase 8)
- FZR1 (fizzy and cell division cycle 20 related 1)
- TAF1C (TATA-box binding protein associated factor, RNA polymerase I subunit C)
- EME2 (essential meiotic structure-specific endonuclease subunit 2)
- LTB4R (leukotriene B4 receptor)
- CLCN7 (Cl-/H+ antiporter 7)
- PNPLA2 (patatin like domain 2, triacylglycerol lipase)
- GATD1 (glutamine amidotransferase class 1 domain containing 1)
- NEIL1 (nei like DNA glycosylase 1)
- TRAPPC5 (trafficking protein particle complex subunit 5)
- ZDHHC18 (zDHHC palmitoyltransferase 18)
- LRP5L (LDL receptor related protein 5 like (pseudogene))
- TOLLIP (toll interacting protein)
- RAD9A (RAD9 checkpoint clamp component A)
- LAT (linker for activation of T cells)
- PIP4P1 (phosphatidylinositol-4,5-bisphosphate 4-phosphatase 1)
- TRIM56 (tripartite motif containing 56)
- PTCD1 (pentatricopeptide repeat domain 1)
- GNB1L (G protein subunit beta 1 like)
- MXD4 (MAX dimerization protein 4)
- TMEM134 (transmembrane protein 134)
- SMG9 (SMG9 nonsense mediated mRNA decay factor)
- SLC67A1 (solute carrier family 67 member 1)
- TNK2 (tyrosine kinase non receptor 2)
- AMZ2P1 (AMZ2 pseudogene 1)
- WDR37 (WD repeat domain 37)
- GNPTG (N-acetylglucosamine-1-phosphate transferase subunit gamma)
- TUBGCP6 (tubulin gamma complex component 6)
- MRNIP (MRN complex interacting protein)
- CTU1 (cytosolic thiouridylase subunit 1)
- TTLL3 (tubulin tyrosine ligase like 3)
- OGFOD3 (2-oxoglutarate and iron dependent oxygenase domain containing 3)
- FOXP3 (forkhead box P3)
- SIRT7 (sirtuin 7)
- CDK10 (cyclin dependent kinase 10)
- RXRA (retinoid X receptor alpha)
- SREBF1 (sterol regulatory element binding transcription factor 1)
- IL18BP (interleukin 18 binding protein)
- ZNF395 (zinc finger protein 395)
- TMEM53 (transmembrane protein 53)
- CASP9 (caspase 9)
- ABHD17A (abhydrolase domain containing 17A, depalmitoylase)
- CFAP410 (cilia and flagella associated protein 410)
- ACAP3 (ArfGAP with coiled-coil, ankyrin repeat and PH domains 3)
- TAPBP (TAP binding protein)
- ACAA1 (acetyl-CoA acyltransferase 1)
- GPAT4 (glycerol-3-phosphate acyltransferase 4)
- RAB24 (RAB24, member RAS oncogene family)
- SETD1B (SET domain containing 1B, histone lysine methyltransferase)
- EXD3 (exonuclease 3'-5' domain containing 3)
- RMND5B (required for meiotic nuclear division 5 homolog B)
- ZNF500 (zinc finger protein 500)
- BRICD5 (BRICHOS domain containing 5)
- TYSND1 (trypsin like peroxisomal matrix peptidase 1)
- UBXN11 (UBX domain protein 11)
- P2RY11 (purinergic receptor P2Y11)
- AP5B1 (adaptor related protein complex 5 subunit beta 1)
- TEN1-CDK3 (TEN1-CDK3 readthrough (NMD candidate))
- TPCN1 (two pore segment channel 1)
- FHIP2B (FHF complex subunit HOOK interacting protein 2B)
